Set: IDO metabolic pathway
Species: Homo sapiens
Database: Harmonizome dataset WikiPathways Pathways 2024
Link: https://www.wikipathways.org/pathways/WP5414.html
Set type: pathway
Association: protein-pathway associations from curated pathways
Measurement: association by literature curation

Genes (11):
- GOT2 (glutamic-oxaloacetic transaminase 2)
- KYAT1 (kynurenine aminotransferase 1)
- KYAT3 (kynurenine aminotransferase 3)
- IFNG (interferon gamma)
- KYNU (kynureninase)
- TNF (tumor necrosis factor)
- AADAT (aminoadipate aminotransferase)
- KMO (kynurenine 3-monooxygenase)
- IDO1 (indoleamine 2,3-dioxygenase 1)
- IDO2 (indoleamine 2,3-dioxygenase 2)
- TDO2 (tryptophan 2,3-dioxygenase)
